Organism: Homo sapiens
Source: miEAA, miRTarBase mature

microRNAs (67):
- hsa-let-7a-2-3p
- hsa-let-7g-3p
- hsa-miR-106a-3p
- hsa-miR-106b-5p
- hsa-miR-122-5p
- hsa-miR-124-3p
- hsa-miR-1255a
- hsa-miR-1255b-5p
- hsa-miR-1273h-5p
- hsa-miR-128-3p
- hsa-miR-142-3p
- hsa-miR-143-3p
- hsa-miR-143-5p
- hsa-miR-185-5p
- hsa-miR-1910-3p
- hsa-miR-2114-3p
- hsa-miR-215-3p
- hsa-miR-216a-3p
- hsa-miR-2467-3p
- hsa-miR-30b-3p
- hsa-miR-3135b
- hsa-miR-3177-5p
- hsa-miR-3192-5p
- hsa-miR-3197
- hsa-miR-3614-5p
- hsa-miR-3652
- hsa-miR-3664-5p
- hsa-miR-3681-3p
- hsa-miR-3689a-3p
- hsa-miR-3689b-3p
- hsa-miR-3689c
- hsa-miR-377-5p
- hsa-miR-4257
- hsa-miR-4280
- hsa-miR-4306
- hsa-miR-4430
- hsa-miR-4639-3p
- hsa-miR-4642
- hsa-miR-4684-3p
- hsa-miR-4719
- hsa-miR-4756-3p
- hsa-miR-4770
- hsa-miR-4797-5p
- hsa-miR-500b-3p
- hsa-miR-504-3p
- hsa-miR-511-5p
- hsa-miR-548an
- hsa-miR-5582-5p
- hsa-miR-562
- hsa-miR-5693
- hsa-miR-5698
- hsa-miR-6086
- hsa-miR-6088
- hsa-miR-6499-3p
- hsa-miR-6500-3p
- hsa-miR-6511a-5p
- hsa-miR-6736-3p
- hsa-miR-6765-5p
- hsa-miR-6773-3p
- hsa-miR-6779-5p
- hsa-miR-6780a-5p
- hsa-miR-6787-3p
- hsa-miR-6794-3p
- hsa-miR-6823-3p
- hsa-miR-6830-3p
- hsa-miR-6879-3p
- hsa-miR-7851-3p

microRNA set: KAT7
